Organism: Mus musculus
Source: MSigDB 2026.2.Mm, Mammalian Phenotype Ontology

Members (47):
Ar, Npffr1, Pcyt1b, Gpr3, Bnc1, Taf4b, Inhba, Utp14b, Inha, Faap100, Pik3cb, Olfm1, Fancl, Lhcgr, Xpa, Tmco1, Mkrn3, Afp, Fancf, Nupr1, Psen1, Cnr1, Cdkn2d, Trim37, Cyp19a1,
Agpat1, Bcl2l2, Ptgs2, Tgfbr3l, Zglp1, Plk4, Cpeb3, Npc1, Mir505, Vdr, Tsc22d3, Chst8, Csnk1g2, Foxo3, Fshr, Ptdss2, Adrm1, Esr1, Six5, Lhx9, Inhbb, Gdf9

Set: MP_INCREASED_FOLLICLE_STIMULATING_HORMONE_LEVEL
greater than expected concentration of the hormone that, in females, stimulates the graafian follicles of the ovary and assists in follicular maturation and the secretion of estradiol; in the male it stimulates the epithelium of the seminiferous tubules and is partly responsible for spermatogenesis
Exact source: MP:0005131
